# Procaine Action Pathway

Organism: Rattus norvegicus
Source: PathWhiz, Enrichment Map gene sets
Note: members projected from human orthologs

Genes (27):
Scn1b, Drd1, Atp1b1, Atp1a3, Slc6a4, Atp1b3, Scn10a, Cacnb1, Cacna2d2, Slc6a3, Grin1, Chrnb2, Slc6a2, Atp1a4, Pomc, Fxyd2, Chrna4, Atp1a1, Pcsk2, Cacna1a, Atp1a2, Grin2a, Kcnd2, Oprm1, Htr1a,
Atp1b2, Adra1a

Identifier: PW000408
